# Chilblain lupus

Organism: Caenorhabditis elegans
Source: Alliance of Genome Resources disease annotations
Evidence codes: IEA electronic annotation

A cutaneous form of systemic lupus erythermatosus that is characterized by painful nodular skin lesions precipitated by variation in temperatures, has material basis in autosomal dominant inheritance of mutation in the TREX1 gene.

Associated genes (2):
- W02F12.4 (Exonuclease domain-containing protein): implicated via orthology, IEA based on TREX1 (Hsa)
- sahd-1 (Deoxynucleoside triphosphate triphosphohydrolase sahd-1): implicated via orthology, IEA based on SAMHD1 (Hsa)

Identifier: DOID:0060386
Synonyms: Chilblain lupus erythematosus
Parent terms: is a cutaneous lupus erythematosus
